microRNA set: mevalonate transmembrane transporter activity (GO:0015130)
Species: Homo sapiens
Database: miEAA, GO Annotations indirect mature

microRNAs (127):
- hsa-miR-1972
- hsa-miR-548e-3p
- hsa-miR-6124
- hsa-miR-30e-3p
- hsa-miR-513a-5p
- hsa-miR-5691
- hsa-miR-548j-3p
- hsa-miR-4755-3p
- hsa-miR-6815-3p
- hsa-miR-6866-3p
- hsa-miR-5582-5p
- hsa-miR-4650-3p
- hsa-miR-188-5p
- hsa-miR-6086
- hsa-miR-374b-5p
- hsa-miR-27a-3p
- hsa-miR-7850-5p
- hsa-miR-6864-3p
- hsa-miR-924
- hsa-miR-4294
- hsa-miR-30a-3p
- hsa-miR-376a-2-5p
- hsa-miR-563
- hsa-miR-4733-5p
- hsa-miR-29a-3p
- hsa-miR-190a-3p
- hsa-miR-3681-3p
- hsa-miR-7109-3p
- hsa-miR-548ae-3p
- hsa-miR-124-3p
- hsa-miR-5194
- hsa-miR-6074
- hsa-miR-1914-3p
- hsa-miR-302a-5p
- hsa-miR-4307
- hsa-miR-605-5p
- hsa-miR-3672
- hsa-miR-506-3p
- hsa-miR-655-5p
- hsa-miR-6742-3p
- hsa-miR-33a-5p
- hsa-miR-380-5p
- hsa-miR-431-5p
- hsa-miR-3117-5p
- hsa-miR-376a-5p
- hsa-miR-6792-5p
- hsa-miR-29b-3p
- hsa-miR-548a-3p
- hsa-miR-377-5p
- hsa-miR-892c-5p
- hsa-miR-3148
- hsa-miR-548am-3p
- hsa-miR-488-3p
- hsa-miR-6501-5p
- hsa-miR-5006-5p
- hsa-miR-7154-5p
- hsa-miR-1202
- hsa-miR-548f-3p
- hsa-miR-936
- hsa-miR-4438
- hsa-miR-3936
- hsa-miR-3529-5p
- hsa-miR-129-5p
- hsa-miR-5003-3p
- hsa-miR-4324
- hsa-miR-3663-3p
- hsa-miR-7162-3p
- hsa-miR-33b-5p
- hsa-miR-939-3p
- hsa-miR-548m
- hsa-miR-3714
- hsa-miR-5100
- hsa-miR-379-5p
- hsa-miR-552-5p
- hsa-miR-33a-3p
- hsa-miR-5582-3p
- hsa-miR-3942-3p
- hsa-miR-5011-5p
- hsa-miR-302c-5p
- hsa-miR-3978
- hsa-miR-548aq-3p
- hsa-miR-1267
- hsa-miR-548aj-3p
- hsa-miR-6814-5p
- hsa-miR-425-5p
- hsa-miR-27b-3p
- hsa-miR-3972
- hsa-miR-8060
- hsa-miR-506-5p
- hsa-miR-3194-3p
- hsa-miR-5681a
- hsa-miR-4451
- hsa-miR-548az-3p
- hsa-miR-216a-3p
- hsa-miR-656-3p
- hsa-miR-6730-5p
- hsa-miR-484
- hsa-miR-744-3p
- hsa-miR-6504-3p
- hsa-miR-4423-5p
- hsa-miR-548x-3p
- hsa-miR-320a-3p
- hsa-miR-6852-5p
- hsa-miR-8055
- hsa-miR-4503
- hsa-miR-3910
- hsa-miR-7151-3p
- hsa-miR-128-3p
- hsa-miR-6805-3p
- hsa-miR-6783-3p
- hsa-miR-29c-3p
- hsa-miR-374a-5p
- hsa-miR-367-5p
- hsa-miR-548ah-3p
- hsa-miR-5002-5p
- hsa-miR-1343-3p
- hsa-miR-23b-3p
- hsa-miR-6738-5p
- hsa-miR-548ar-3p
- hsa-miR-890
- hsa-miR-615-3p
- hsa-miR-30d-3p
- hsa-miR-576-5p
- hsa-miR-6761-5p
- hsa-miR-4719
- hsa-miR-376a-3p
- hsa-miR-3680-3p
